Organism: Aspergillus nidulans FGSC A4
Source: Gene Ontology annotations
Aspect: molecular function
Evidence codes: IBA biological aspect of ancestor; IEA electronic annotation

Genes annotated directly (2):
- ANIA_11038 (uncharacterized protein): enables, IBA
- ANIA_03223 (6-phosphofructo-1-kinase): enables, IBA; IEA

GO term: fructose-6-phosphate binding
Binding to fructose 6-phosphate.
Identifier: GO:0070095
Synonyms: fructose 6-phosphate binding
Parent terms: is a anion binding; is a carbohydrate derivative binding
